Transcription factor: TFAP2E (transcription factor AP-2 epsilon)
Species: Homo sapiens
Database: ChEA3 tissue library, muscle
Content: genes co-expressed with the factor in samples of this tissue

Co-expressed genes (300):
SHMT2, OS9, MSC, GLI1, SLC22A15, CYP27B1, SLC3A2, LZTS2, HSPA5, CCDC154, NTN5, TULP3, RPL9P29, GADD45A, SLC9A1, TRIB3, PRDM12, DRGX, DMRTA2, BGN, TBX19, SLC26A10P, TSHZ3, IGLJ2, ARHGEF25,
LARP6, XPOT, SRPRA, MAGEB1, BPIFB4, CTDSP2, BPIFB3, PPP1R18, LCAT, ABHD4, GAB2, SEC63, MARS1, GDF15, RP11-342M3.2, YPEL4, TRAJ49, KRT8P26, C1orf94, LAPTM4A, KDSR, ZNF598, METTL1, ZNF861P, RALA,
HTR3E, RP1-224A6.8, HERPUD1, CCNO, ARFGAP1, ATP10D, CDR2, ARHGEF2, VENTXP5, PHLDA3, CALHM2, MAGEC1, TRBV20-1, MICALL2, CDC42EP1, NCDN, AIDA, RAB11FIP5, ZBTB21, CDKN1A, ARF4, RP4-668E10.2, UBC, CLDN15, RP11-19N8.2,
HHIPL2, ZNF251, MROH3P, CLBA1, PRELID3A, GTPBP2, EEF1AKMT3, TTC7A, TGIF1, LTBP3, RELA, MIA3, STX5, BACE2, THBS2, SPATA18, TLX3, ARL4C, KLHDC7B, ATG13, GORASP2, NXPH4, CTD-2575K13.6, GARS1, PODNL1,
SOHLH1, PXDC1, NAT9, GPR107, GSDME, PLEKHA4, ACVR1, RP1-130H16.18, LRP1, SAXO4, SNAPC2, CTSD, NDOR1, TBC1D20, DDX27, CDK4, RP11-715L17.1, MFSD2A, RP11-692C24.3, AC145212.2, BAX, RAB43, CCNL2, BNIP3P11, RP11-50D9.4,
PABPC1, NFE2L2, SLC35B3, FOXD2, RP11-320N7.1, RNF185, GNL1, GPR137B, AGAP3, KIAA1755, SIN3B, PLXNB2, LA16C-349E11.1, MTHFD1L, AEBP1, STX10, MAPK7, CSGALNACT2, COL16A1, SEC61A1, EEIG1, CCDC116, BCL2L2, CERCAM, RNF187,
DTX3, PHF1, RNF24, WASF2, HDAC7, TCEA1, DDX42, TBC1D10A, SEL1L, TEX44, RHBDF1, GLIS2, RP11-175I17.6, PMM1, CELA2B, SLC35H1, CMTM2, HM13, RNH1, SAP25, SCAMP2, PTGDS, INF2, KCTD13, TMEM214,
SPOCK3, LIME1, LCNL1, SLC35C1, IDS, ATXN2L, PSAP, PEA15, RP11-655G22.2, SLC29A3, TRIM26, ORMDL1, IDUA, CDK9, CAMK2N2, ARHGEF1, FBXO41, MSTO2P, SYNDIG1L, HAUS7, UBE2Z, RP11-57B24.2, POFUT2, SFXN3, TRAF7,
SLC6A9, DXO, PIGG, SMG9, EYA2, ZFPL1, THBS3, LAG3, KRTAP13-1, PLK3, RTN3, NAGK, SEC24D, ZBTB4, RPL28, PCDHGA4, FGFR4, THEM5, RP11-703I16.3, TRAJ3, RP11-807C20.2, COX4I1P2, GPR153, TFE3, NHS,
SNX9, TNPO2, TMEM39A, CAMKK1, RUNX2, SLC45A1, PIAS3, PIP4K2C, NSMAF, STX16, NLRP1, MED15, RP11-443P15.2, FYRD1, EFHD2, CEP170B, MAN2B1, CNOT12, LARP1P1, RASSF1, ALDH1L2, TUBG2, RBCK1, MARCHF9, ATF5,
CARS1, ENKD1, EVC, CYB561, RBP5, ARL4D, TSSK5P, RP11-313C15.2, NUMBL, LURAP1L, LRRC10B, INHBE, MAN1B1, SLC1A5, COMP, VDR, SIRT7, CTC-493P15.2, CD99, ITM2B, DENND6B, CYBC1, TRIM62, WARS1, KDELR1,
DRICH1, RUSF1, RAB39B, CPNE1, TMEM167B, TEPSIN, MGAT1, ANKS6, GPR176, SLC39A13, TMEM198B, DCTD, TMEM190, SLC12A4, TBC1D2B, GEM, PIGT, FCGR1CP, MNT, LMF1, TRIM8, BET1L, CTA-246H3.11, TRAM1, TGOLN2
